# PMC4259415-oncotarget-05-10198-s002.xlsx-Sheet1-IGF1R Signaling Pathway IGF1R

Organism: Homo sapiens
Source: Enrichr library Rummagene kinases
Set type: gene sets mined from supplementary tables of open-access papers
Resource: https://rummagene.com/

Genes (137):
AKT1, AKT2, AKT3, ARAF, ATF4, BAD, BORCS8-MEF2B, BRAF, CACNA1A, CACNA1B, CACNA1C, CACNA1D, CACNA1E, CACNA1F, CACNA1G, CACNA1H, CACNA1I, CACNA1S, CACNA2D1, CACNA2D2, CACNA2D3, CACNA2D4, CACNB1, CACNB2, CACNB3,
CACNB4, CACNG1, CACNG2, CACNG3, CACNG4, CACNG5, CACNG6, CACNG7, CACNG8, CALM1, CALM2, CALM3, CAMK1, CAMK1G, CAMK2A, CAMK2B, CAMK2D, CAMK2G, CAMK4, CASP9, CHUK, CREB1, CREB3, CREB3L4, CRK,
EIF2B1, EIF2B2, EIF2B3, EIF2B4, EIF2B5, EIF4E, ELK1, FOXO3, GRB2, GSK3B, GYS1, GYS2, HRAS, IGF1, IGF1R, IGF2, IKBKB, IKBKE, IKBKG, IRS1, IRS2, IRS4, ITPR1, ITPR2, ITPR3,
KRAS, MAP2K1, MAP2K2, MAPK1, MAPK3, MEF2A, MEF2B, MEF2C, MEF2D, MRAS, MTOR, NFAT5, NFATC1, NFATC2, NFATC3, NFATC4, NFKB1, NFKBIA, NFKBIB, NFKBIE, NRAS, PDPK1, PDPK2P, PIK3R1, PIK3R2,
PIK3R3, PIK3R4, PIK3R5, PLCB1, PLCB2, PLCB3, PLCB4, PLCD1, PLCD3, PLCD4, PLCE1, PLCG1, PLCG2, PLCZ1, PPP3CA, PPP3CB, PPP3CC, PPP3R1, PPP3R2, PRKCI, PRKCZ, PTEN, RAF1, RAPGEF1, RPS6,
RPS6KB1, RRAS, RRAS2, SLC2A4, SOS1, SOS2, YWHAB, YWHAE, YWHAG, YWHAH, YWHAQ, YWHAZ

Study: PMC4259415
